microRNA set: EIF5A
Species: Homo sapiens
Database: miEAA, NPInter mature

microRNAs (77):
- hsa-miR-100-5p
- hsa-miR-1205
- hsa-miR-1207-3p
- hsa-miR-1253
- hsa-miR-1255a
- hsa-miR-1255b-5p
- hsa-miR-1266-5p
- hsa-miR-1289
- hsa-miR-1290
- hsa-miR-1293
- hsa-miR-1295a
- hsa-miR-142-3p
- hsa-miR-149-3p
- hsa-miR-155-3p
- hsa-miR-15a-3p
- hsa-miR-15b-3p
- hsa-miR-16-1-3p
- hsa-miR-181b-3p
- hsa-miR-185-3p
- hsa-miR-1909-3p
- hsa-miR-193b-3p
- hsa-miR-195-3p
- hsa-miR-196a-3p
- hsa-miR-20b-3p
- hsa-miR-2110
- hsa-miR-219a-2-3p
- hsa-miR-219a-5p
- hsa-miR-25-3p
- hsa-miR-29a-3p
- hsa-miR-29a-5p
- hsa-miR-29b-2-5p
- hsa-miR-302c-3p
- hsa-miR-3065-3p
- hsa-miR-3144-3p
- hsa-miR-3150a-3p
- hsa-miR-3175
- hsa-miR-3202
- hsa-miR-320b
- hsa-miR-320c
- hsa-miR-320d
- hsa-miR-412-3p
- hsa-miR-424-3p
- hsa-miR-4266
- hsa-miR-4270
- hsa-miR-4271
- hsa-miR-4279
- hsa-miR-4290
- hsa-miR-4300
- hsa-miR-4306
- hsa-miR-4429
- hsa-miR-4644
- hsa-miR-486-3p
- hsa-miR-491-3p
- hsa-miR-495-3p
- hsa-miR-497-3p
- hsa-miR-499a-3p
- hsa-miR-544b
- hsa-miR-548u
- hsa-miR-5688
- hsa-miR-590-3p
- hsa-miR-598-3p
- hsa-miR-607
- hsa-miR-608
- hsa-miR-622
- hsa-miR-650
- hsa-miR-657
- hsa-miR-6838-5p
- hsa-miR-7-1-3p
- hsa-miR-7-2-3p
- hsa-miR-7153-5p
- hsa-miR-762
- hsa-miR-765
- hsa-miR-769-3p
- hsa-miR-877-3p
- hsa-miR-920
- hsa-miR-92a-2-5p
- hsa-miR-940
